EBF4 (EBF transcription factor 4)
Homo sapiens, ChEA3 tissue library, circulatory

Content: genes co-expressed with the factor in samples of this tissue

Co-expressed genes (300):
GDPD5, ZNF467, TLE2, CADM4, GPR146, C1QTNF5, SHC2, BCAM, SEMA6C, ADGRA2, ZNF358, C1orf226, NYNRIN, HAPLN3, ADGRL1, PIK3C2B, NOP53, FCGRT, RAMP2, BGN, PROCR, DYRK1B, RNASE1, HOXA11, EIF3F,
MMP15, PACS2, TRAF7, FIGNL2, DAB2IP, SERPINH1P1, ADCY4, PLTP, PRRG2, PURG, LDB1, CPNE5, ARAP3, ZNF362, GDF3, MKNK2, MVB12B, MDFI, GATA3, EPHB4, NXN, CDH24, FAM78A, GJA4, NPR1,
PRCP, MYCL, MARCKSL1, TSPAN18, SLC45A3, THEM6, MTMR9LP, NFATC1, CABLES1, WSCD1, PHF2, DLL1, EPAS1, ELK3, MDK, TLE3, C17orf58, DNAJC4, TAMALIN, RPL13P12, PRICKLE1, TSPAN9, SLC35E2B, MLLT1, MYRIP,
NINL, VWFP1, MAP3K11, MAGEH1, VWF, CIC, GRAMD1A, MMP28, EMCN, WWTR1, ULK1, ZBED3, DEAF1, ZNF219, HOMER3, BRD3, FAM43A, MEX3A, TAOK2, LDB2, SLC25A6, RGL2, PIP5K1C, PBX2, KLHL13,
JAG2, RP11-183G22.1, ACE, ADAMTS7P1, U82695.9, FRAT1, HOXA6, RNF44, RP11-949J7.8, ZNF496, RPL10, CYYR1, SELENON, SLC12A9, BFSP1, MMRN2, GIPC3, NUDT14, HDAC7, EFCC1, CEP68, MFAP2, ACKR4, TMCC3, RPL29P3,
LRCOL1, PLCG1, EEF2, BMF, SHROOM2, AQP5, AC009336.19, COL18A1, SCX, MTA1, OPRL1, FLI1, CACFD1, ARVCF, SIPA1, FAM171A2, TIE1, GPR162, AR, NOS1AP, RPS6KA2, PRKAR1B, SLCO2A1, RPS15AP5, TRO,
CLEC14A, RALGAPA2, HOXA10, BMP4, PCDHB7, BMP6, GS1-184P14.2, MIMS3P, NAXE, ADGRG6, PTOV1, CAND2, ASS1P11, CASKIN2, ROBO3, LTBP3, SOX18, NR2F2, LEPR, TMEM44, PCDHGB7, RFK, RP11-680G24.4, WDTC1, RPL36A-HNRNPH2,
RP11-144C15.2, CPXM1, INKA1, BBC3, RXRA, TTYH3, RGS12, EEF1A1P22, MAGED2, VPS51, ZNF423, EEF1A1P33, LYL1, ZNF521, HIP1, DCHS1, APLNR, SYNPO, CALCRL, SNX19P3, CPSF1, EIF4BP7, GAL3ST3, ZNF74, RP11-475C16.1,
INO80B-WBP1, MLLT6, THSD1, ZNF76, TSPAN11, RTN4RL1, RTKN, AC016894.1, LRP5, JCAD, SEMA4C, CROT, CRTAC1, LINGO1, EFNA4, NISCH, SEPTIN5, DELE1, PLSCR4, KCTD12, CTD-2576F9.1, MLXIP, CMIP, UQCRFS1P1, FBXL7,
EML3, AGBL5, ING4, TRIM5, PLD2, RAB6B, SSBP4, TMEM94, ZNRF1, SOX13, YPEL1, IL11RA, SALL2, JPH3, HNRNPA1P34, PHC1, SLC30A3, AP2A2, ADAMTS18, TMEM221, MXD4, KIF26A, CPLX1, TSC2, TGFB1,
ZNF853, HOXA10-HOXA9, HOXA5, RPL7P11, WWC3, PPT2, DYNC1I1, DLG4, C5orf67, ZNF711, SOX4, GATA2, SGSM2, RPL5P18, ST3GAL2, SLC25A29, CDC42EP5, HSPB1, GGA3, ALDH1A2, MVB12A, PDE9A, DMTN, RPL5P9, CCNJL,
HS6ST1P1, CNN2P4, TCN2, RPSAP45, DEGS2, XRCC1, ANO8, RPL29P7, RP11-7D5.2, HERC2P2, MARK4, CLSTN3, CTD-2545G14.7, USP51, RPL15, ORAI2, VWCE, MATCAP1, RP11-159H3.1, RPL3, RPL9P7, MANSC1, NOA1, HOXA9, RP5-1057J7.1
